autosomal dominant intellectual developmental disorder 33
Danio rerio, Alliance of Genome Resources disease annotations

An autosomal dominant intellectual developmental disorder that has material basis in an autosomal dominant mutation of the DPP6 gene on chromosome 7q36.2.

Identifier: DOID:0070063
Synonyms: autosomal dominant intellectual disability 33; autosomal dominant mental retardation 33; autosomal dominant non-syndromic intellectual disability 33; MRD33
Parent terms: is a autosomal dominant intellectual developmental disorder
Evidence codes: IEA electronic annotation

Associated genes (2):
- dpp6a (dipeptidyl peptidase like 6a): implicated via orthology, IEA based on DPP6 (Hsa)
- dpp6b (dipeptidyl peptidase like 6b): implicated via orthology, IEA based on DPP6 (Hsa)
